Tumor Initiation
Homo sapiens, DisGeNET, all sources

UMLS: C0598935
Class: Neoplastic Process

Score 0.1 to 0.3 (5):
KRAS MYC SOX2 TP53 PROM1

Score below 0.1, mostly text-mined (528):
CD44, CTNNB1, PIK3CA, STAT3, EGFR, HSF1, PIK3CB, PIK3CD, PIK3CG, ERBB2, BMI1, BRAF, EGF, NOTCH1, MAPK1, SOAT1, MIR21, AKT1, NFE2L2, PTGS2, VEGFA, JAG1, AHR, CCND1, BCL2,
BRCA1, MAPK14, GABPA, HMGA1, IGF1R, MMP1, MT-CO2, NGFR, POU5F1, RAC1, SOD2, SOX9, TWIST1, HMGA2, KLF4, HPSE, FOXP3, MIR205, POU5F1P3, POU5F1P4, CD24, MTCO2P12, PARP1, AR, BMAL1,
ATM, BARD1, CDK1, CRK, CYP19A1, DACH1, DHODH, ATN1, EPHA2, EIF4E, EPHB2, FOXM1, HGF, HIF1A, HK2, HMGB1, HMOX1, IDH1, IGF1, IL6, EPCAM, MGMT, KMT2A, MUC1, MYCN,
MYD88, PDCD1, PGR, PKM, PRKCA, MAPK3, PTCH1, PTEN, PTGIS, CXCL12, SDHB, TAFAZZIN, ZEB1, TGFA, TGFB1, TNF, VHL, WNT1, AIMP2, ARID1A, LGR5, NRP2, NR1I2, GRAP2, YAP1,
OLFM4, AHSA1, POSTN, KLRK1, ATF6, PSD4, RNF19A, POLDIP2, CD274, IMP3, UCN3, MIR155, MIR210, HOTAIR, KLRC4-KLRK1, COMMD3-BMI1, ACP3, ACVR1, ADM, ADRA1A, ADRA2B, AGER, ALK, ANXA3, APC,
ARR3, B2M, BCL3, BDNF, BLM, BMP2, BMP5, BRS3, BSG, CA9, DDR1, CASP3, CASR, CAV1, RUNX3, CBR1, CD47, CD74, CDH1, CEBPA, CHI3L1, CHUK, CISH, CNTN1, CREBBP,
VCAN, CTBP2, CTLA4, CTSB, CUX1, CXADR, CYP1A1, CYP1B1, CYP2B6, CYP17A1, DCN, DLX2, DPT, E2F2, E2F4, EDNRA, EGR3, EIF4A2, EIF4G1, ELAVL2, EMP2, ENPEP, EPHA1, EPHA3, EPHB4,
ERBB3, ERG, ESR1, ETS1, ETV5, EWSR1, EZH2, F2RL2, F3, F9, FBP1, FGF4, FGFR3, FOXC1, FOXC2, FOXO1, FOXO3, FLI1, FLII, FN1, G6PC1, GATA3, GGT1, GLDC, GLI1,
GLI2, GLO1, SFN, GPR42, GTF2H1, HDAC2, NRG1, HMGB3, HMGCS2, HOXA5, HPGD, PRMT1, HSPA1A, HSPA1B, HSPA4, HSPA5, HSPB1, HSPB2, HSP90AA1, IDH2, IL1A, IL1B, IL4, INSR, ITGA6,
IRS1, ITGA4, ITGAV, ITGB3, ITGB5, JAK1, JAK2, KCNMA1, KDR, LAMA3, LAMB3, LDHA, LOX, SMAD4, MAOA, MCL1, MDM2, MET, MMP3, MMP7, MMP10, MMP14, NCAM1, NEDD8, NF1,
NFKBIA, NGF, NKX3-1, NME2, NOS2, NOTCH3, YBX1, NT5E, NTRK1, OPRM1, OTX2, P2RY2, PRKN, PC, PCK2, PCNA, PDGFRA, PDK1, PFN1, ABCB1, PLK1, PPARA, PRKAA2, PRKAR1A, PRKCB,
MAPK8, MAP2K7, PRL, PRLR, PSMB8, PSMD10, TAS2R38, PTN, PTPRC, RAD51, RAD51B, MOK, RASA1, RBP4, OPN1LW, REN, RET, ROS1, RPL17, RPL39, RPL36A, RPS6KA3, SCD, SCN1A, CCL3,
SDC1, SDHD, SFRP1, SRSF3, SFTPC, ST8SIA1, SIM2, SIX1, SNAI2, SMARCA4, SNAI1, SNCA, SOX1, SOX4, SOX10, SPARC, SPG7, SPOCK1, SSTR4, ST14, STAT5A, STK11, MAP3K7, TCF4, TERF1,
TERF2, TFF1, TGM2, TIAM1, TKT, TP53BP1, TP53BP2, TPO, NR2C2, TRPS1, PHLDA2, KDM6A, EZR, VIM, XIST, ZNF148, LEPQTL1, CXCR4, DEK, CCDC6, FOSL1, MLF2, NCOA3, USP11, TKTL1,
FZD4, FZD6, FZD7, NCOA1, IRS2, TNFRSF25, CD164, TNFRSF11A, TRIM24, IQGAP1, NRP1, SPHK1, SQSTM1, MBD2, HSPB3, LIMD1, TM4SF5, SART1, INA, SLC16A4, SLC16A3, LPAR2, ZBED1, GSTO1, TBPL1,
RGS6, IKBKE, KEAP1, SPATA2, MELK, MVP, NR1I3, DNM1L, RNF41, TRIM13, OLIG2, HMGB1P5, FST, ARID3B, KHDRBS1, CXCR6, GNA13, SIX2, KDM5B, ALDH1L1, MRPS30, PPARGC1A, SLC27A3, IL24, KLF8,
MMRN1, DKK1, DICER1, SIRT1, ICMT, TRAM1, BRD4, KAT6B, LPAR3, CCNDBP1, NUP62, PRKD3, KIF4A, WWTR1, PHGDH, SND1, AFF4, TBX21, IL22, PHF20L1, DCTN4, TAOK3, DCDC2, MPC1, CDK12,
ERRFI1, EGLN1, XAF1, ALKBH5, ELOVL2, ELP3, PBRM1, LAPTM4B, PAG1, PARD3, BCCIP, KIF15, ACKR3, PCBP4, RAB25, MTUS1, CRAMP1, LGR6, UBE2O, NOD2, STRA6, CDCP1, NT5DC2, FSD1, MUL1,
CENPU, LIN28A, NANOG, FBXO11, TET1, FSD1L, TCHP, DOT1L, ZNF503, PTPN5, JPT2, GGTLC1, MTDH, FOXQ1, PRRT2, NACC1, FBXO32, MRGPRX3, MRGPRX4, GPR151, TRIM69, TICAM1, FEZF1-AS1, CBLL2, SPRED1,
OXER1, FLCN, GPRC6A, MRGPRX1, NEAT1, RAB37, ABCB5, MACC1, SOX2-OT, NANOGP8, LIN28B, MIR107, MIR141, MIR143, MIR150, MIR183, MIR188, MIR20A, MIR203A, MIR206, MIR221, MIR222, MIR223, MIR27B, MIR29A,
MIR99A, VN1R17P, GPR166P, MIR330, MIR335, MIR340, MIR371A, MIR377, MIR383, MIR424, MIR429, MIR449A, MIR451A, MIR489, CXADRP1, GGTLC5P, NME1-NME2, MIR592, MIR655, GGTLC3, GGT2P, GGTLC4P, BAALC-AS1, LINC00958, LINC01426,
RPL17-C18orf32, CASC9, LOC102724197
